plasma membrane copper ion transport
Macaca mulatta, Gene Ontology annotations

The directed movement of copper ions across the plasma membrane.

Identifier: GO:0015679
Synonyms: plasma membrane copper transport
Parent terms: is a copper ion transmembrane transport
Aspect: biological process
Evidence codes: IEA electronic annotation

Genes annotated directly (1):
- SLC31A1 (solute carrier family 31 member 1): involved in, IEA
